Set: PIP3(18:0/18:1(9Z))
Species: Homo sapiens
Database: Harmonizome dataset HMDB Metabolites of Enzymes
Link: http://www.hmdb.ca/metabolites/HMDB10153
Set type: metabolite
Association: protein-metabolite associations by manual literature curation
Measurement: association by literature curation

Genes (81):
PLCXD2, PLCG2, INPPL1, ATP11C, PLCD4, ATP8A1, PREX1, ATP8B1, ATP10B, PIGQ, PITPNM2, PITPNB, PLA1A, PIGZ, ATP9A, PLSCR1, PIK3CA, PLCH1, PIGA, PLTP, TPTE2, PIGV, ATP8B2, PLSCR5, PIK3C3,
PLCXD1, PTDSS1, ATP8B4, PTEN, PIGH, PIGU, PIGN, PLCH2, PIGO, ATP10A, PIGW, ATP8B3, PISD, PITPNM3, PIGF, PIGY, PIGX, PIGM, PIK3CD, ASAP1, PTDSS2, PLCD3, PIGB, PLCD1, PLCB3,
ACAP1, PIGG, PIP4P2, ATP11B, PLSCR4, PLEKHA8, PIGL, PIP4P1, PLCE1, PIGS, PIK3CB, PLCZ1, PLSCR3, CAVIN2, PLCB4, CNGA4, PIGC, PITPNC1, PITPNM1, PLCXD3, PLCG1, PLCB1, PIGT, PLSCR2, ATP8A2,
PITPNA, ATP10D, ATP11A, PIK3CG, INPP5D, PLCB2
